Organism: Xenopus tropicalis
Source: Gene Ontology annotations
Aspect: biological process
Evidence codes: IBA biological aspect of ancestor

Genes annotated directly (1):
- cd99 (CD99 molecule (Xg blood group)): involved in, IBA

GO term: positive regulation of neutrophil extravasation
Any process that activates or increases the frequency, rate or extent of neutrophil extravasation.
Identifier: GO:2000391
Parent terms: is a positive regulation of cellular extravasation; is a positive regulation of neutrophil migration; is a regulation of neutrophil extravasation
Regulates: positively regulates neutrophil extravasation
